Organism: Homo sapiens
Source: Harmonizome dataset Pathway Commons Protein-Protein Interactions
Set type: interacting protein
Association: protein-protein associations from low-throughput or high-throughput protein-protein interaction data
Measurement: association by data aggregation

Genes (890):
A1CF, AARS1, ABAT, ABCD1, ABCF1, ABHD12, ABL1, ACAA1, ACAD9, ACLY, ACO2, ACOT8, ACTB, ACTC1, ACTG1, ACTG2, ACTN1, ACTN2, ACTN3, ACTN4, ACTR1A, ADK, AFG3L2, AGPAT5, AHCY,
AHNAK, AIFM1, AIMP1, ALAD, ALDH18A1, ALDH1L2, ALDH2, ALDOA, ALDOC, ALG1, ALYREF, ANAPC10, ANP32A, ANP32B, ANXA2, AP1B1, AP2B1, AP3B1, AP3D1, APEH, APEX1, ARCN1, ARF1, ARHGAP1, ARHGAP4,
ARHGEF2, ARHGEF7, ARL1, ARL8A, ARL8B, ARPC4, ASF1A, ASH2L, ASNS, ASPH, ATAD1, ATAD3A, ATAD3C, ATG7, ATIC, ATL3, ATP1A1, ATP1A2, ATP1A3, ATP1A4, ATP1B3, ATP2A1, ATP2A2, ATP2A3, ATP2B1,
ATP2B2, ATP2B3, ATP2B4, ATP4A, ATP5F1A, ATP5F1B, ATP5F1C, ATP5F1D, ATP5MF, ATP5MG, ATP5MK, ATP5PB, ATP5PD, ATP5PF, ATP5PO, ATP6V1A, ATP6V1B2, ATP6V1H, ATXN10, ATXN2L, AUP1, AURKB, BABAM2, BACH1, BAG2,
BAG6, BAX, BCAP31, BCAS2, BCL7C, BET1, BSG, BUB3, BZW1, BZW2, C1orf35, C1QBP, C3, CAD, CALM1, CAMK2D, CAMSAP3, CAND1, CANX, CAP1, CAPN2, CAPZA1, CARD9, CARS1, CAT,
CCDC124, CCDC47, CCDC59, CCDC85C, CCT2, CCT3, CCT5, CCT6A, CCT7, CCT8, CDC23, CDC37, CDC42, CDC73, CDIPT, CDK2, CDK5, CELF2, CEP55, CEPT1, CFL1, CHAF1A, CHCHD3, CHCHD6, CHI3L1,
CHP1, CKAP4, CLASP1, CLGN, CLIC1, CLPB, CLPP, CLPX, CLTA, CLTC, CLTCL1, CNDP2, CNOT10, CNOT11, CNOT12, CNOT3, COA5, COL1A1, COLGALT1, COPA, COPB1, COPB2, COPE, COPG1, COPG2,
CORO7, COX17, COX4I1, COX5A, COX5B, COX6C, COXFA4, CPSF6, CPT1A, CPT2, CS, CSDE1, CSE1L, CSTF3, CTPS1, CTPS2, CTSD, CTTN, CUL2, CUL3, CUL4A, CUL4B, CYB5B, CYB5R3, CYFIP1,
CYFIP2, CYRIA, CYRIB, DAD1, DAGLB, DARS1, DAZAP1, DCPH1, DCTN2, DDB1, DDOST, DDX3X, DES, DHCR24, DHCR7, DHRS7, DHRS7B, DHX15, DHX29, DHX9, DLST, DNAJA1, DNAJA2, DNAJA4, DNAJC11,
DNAJC7, DNAJC9, DNM1, DNM1L, DNM2, DNM3, DOCK8, DPM1, DPYSL2, DSP, DTD1, DYNC1H1, DYNC1I2, DYNC1LI2, DYNLL2, ECPAS, EEF1A1, EEF1A2, EEF1B2, EEF1D, EEF1G, EEF2, EFTUD2, EGFR, EIF2S1,
EIF3B, EIF3D, EIF3F, EIF3H, EIF4A1, EIF4A2, EIF4G1, EIF4G3, ELAVL1, ELMO2, ELOB, ELOC, EMD, ENO1, EPHX1, EPRS1, ERGIC3, ERLIN1, ERLIN2, ESS2, ESYT1, ESYT2, ETFA, EXOC5, EZR,
FAF2, FAM162A, FAM186B, FANCD2, FANCI, FAR1, FASN, FDFT1, FERMT2, FIP1L1, FIS1, FKBP1A, FKBP8, FLNA, FLNB, FLYWCH1, G6PD, GALK1, GANAB, GAPDH, GARS1, GART, GATAD2A, GCN1, GFAP,
GFPT1, GFPT2, GID8, GIGYF1, GIPC1, GMPS, GNA12, GNA13, GNAI2, GNAI3, GNAL, GNAO1, GNAS, GNAT3, GNB3, GNL3L, GOT1, GPI, GRK2, GRK3, GSN, GSTP1, GTF3C3, GTF3C4, GTF3C5,
GTSE1, H1-3, HACD3, HADHA, HADHB, HARS1, HAT1, HDHD5, HEATR3, HEBP2, HEY1, HIKESHI, HM13, HMGB1, HMMR, HNRNPA1, HNRNPA2B1, HNRNPD, HNRNPDL, HNRNPH1, HNRNPK, HNRNPM, HNRNPR, HOXA9, HOXB9,
HOXC8, HOXC9, HSD17B12, HSP90AA1, HSP90AA2P, HSP90AA4P, HSP90AB1, HSP90AB2P, HSP90AB4P, HSP90B1, HSPA1B, HSPA5, HSPA6, HSPA8, HSPA9, HSPB1, HSPBP1, HSPD1, HSPE1, HSPH1, HUWE1, HYOU1, IARS1, IDH1, IDH2,
IER3IP1, IKBIP, IKBKB, IKBKG, ILKAP, IMMT, IMPDH2, INPP4B, IPO5, IPO7, IPO8, IPO9, IQGAP1, IRAK1, IRS4, ITGB2, JUP, KARS1, KCTD12, KHSRP, KIF5A, KIF5B, KIF5C, KLC1, KLF16,
KPNA2, KPNB1, KRT10, KRT18, KRT19, KRT77, KRT8, KRTCAP2, KTN1, KYNU, LAMP1, LANCL1, LARS1, LCP1, LDHA, LDHB, LENG1, LETM1, LMAN1, LMAN2, LPCAT1, LPCAT2, LRPPRC, LRRC8C, LSM14A,
LSM2, LYPLAL1, M6PR, MAD2L1, MAIP1, MAP7D2, MAPK1, MARCKS, MARK2, MARS1, MAZ, MCM2, MCM4, MCM5, MCM6, MDH2, MED14, MED30, MED8, MKI67, MLF2, MLLT11, MMS19, MOGS, MSANTD4,
MSH2, MSX1, MTA2, MTHFD1, MYH10, MYH9, MYL12A, MYL6, MYO1E, MYO1F, MZT2B, NACA, NAP1L1, NCAPG, NCKAP1L, NCOR1, NCSTN, NDUFA13, NDUFA5, NDUFA8, NDUFAF3, NDUFAF4, NDUFS1, NDUFS3, NDUFS7,
NEFM, NEK9, NHERF1, NIBAN1, NIF3L1, NIPSNAP1, NME1, NME2, NOMO1, NOMO3, NONO, NPEPPS, NPM1, NRDC, NRF1, NSDHL, NSF, NUCLEOLIN, NUMA1, NUP155, NUP205, NUP50, NUP98, NXF1, OGDH,
OGDHL, OLA1, OPA1, OPLAH, OSBPL8, OTUB1, OTULINL, OXSR1, P4HB, PABPC1, PABPC3, PABPC4, PAICS, PARP1, PCBP1, PCBP2, PCK2, PCNA, PCYOX1, PDCD6, PDCD6IP, PDCD7, PDHA1, PDHB, PDIA3,
PDIA4, PDIA6, PFKL, PFKP, PFN1, PGK1, PGM2, PGRMC1, PGRMC2, PHB1, PHB2, PHGDH, PIK3CD, PKLR, PKM, PLAA, PLCB3, PLIN3, PLOD1, PLS1, PLS3, PNKD, POLD1, POLDIP2, POLR2A,
POLR2H, PPA2, PPIL1, PPP1CA, PPP1CB, PPP1CC, PPP2CB, PPP2R1A, PPP2R1B, PPP2R2A, PPP2R2D, PPP2R5C, PPP6C, PPT1, PRC1, PRDX1, PRDX2, PRDX3, PRDX6, PRKACA, PRKACB, PRKAG1, PRKAR2A, PRKCD, PRKDC,
PRMT1, PRMT5, PRPF19, PRPF31, PRPF8, PRR4, PRXL2A, PSMA5, PSMA7, PSMB2, PSMC1, PSMC3, PSMC4, PSMC5, PSMC6, PSMD1, PSMD11, PSMD12, PSMD13, PSMD14, PSMD2, PSMD3, PSMD6, PSMD7, PTBP3,
PTK2B, PTP4A3, PTRH2, PUS1, PYGB, QARS, RAB10, RAB11A, RAB14, RAB1A, RAB1B, RAB21, RAB23, RAB5C, RAB6A, RAB7A, RAB8B, RABAC1, RAC3, RACK1, RAD23A, RAE1, RAN, RANBP1, RANBP9,
RAP2C, RARS1, RBBP4, RBFOX2, RBM39, RCBTB1, RCN2, RER1, RFT1, RNH1, RNPC3, RNPEP, RPL11, RPL12, RPL13, RPL15, RPL17, RPL18, RPL19, RPL21, RPL22, RPL23, RPL23A, RPL26, RPL27,
RPL29, RPL3, RPL30, RPL31, RPL35, RPL35A, RPL36, RPL38, RPL4, RPL5, RPL6, RPL7, RPL8, RPLP0, RPLP1, RPLP2, RPN1, RPN2, RPRD1A, RPS10, RPS11, RPS14, RPS16, RPS19, RPS19BP1,
RPS2, RPS24, RPS25, RPS27, RPS28, RPS3A, RPS4X, RPS6, RPS6KA1, RPS6KA2, RPS6KA3, RPS7, RPSA, RRM1, RTCB, RUVBL1, RUVBL2, SACK1D, SACM1L, SARS1, SART3, SCAMP3, SCCPDH, SCFD2, SCO2,
SCYL1, SDF4, SDHA, SEC16A, SEC22B, SEC23A, SEC23B, SEC24B, SEC61A1, SEC61B, SEC63, SEPTIN9, SERBP1, SERPINB8, SERPINE1, SERPINH1, SF3A1, SF3B1, SF3B5, SFXN1, SFXN3, SH3BP1, SHMT2, SIN3A, SKA3,
SKP1, SLC16A1, SLC1A5, SLC25A1, SLC25A10, SLC25A11, SLC25A12, SLC25A13, SLC25A18, SLC25A24, SLC25A3, SLC25A4, SLC25A5, SLC25A6, SLC37A4, SLC3A2, SLC7A5, SMARCA5, SMARCB1, SMC4, SNAP29, SNRNP35, SNRPA, SNRPE, SNRPF,
SNX3, SPTAN1, SPTLC1, SQOR, SRI, SRP19, SRPRA, SRPRB, SRSF2, SSBP1, SSR1, SSR3, SSR4, SSRP1, ST13, STAT2, STAT3, STIP1, STOML2, STUB1, STXBP2, SUMO3, SUN2, SURF4, SV2A,
SYNCRIP, SYNE1, SYNGR1, SYNJ2BP, TAF15, TAGLN2, TARDBP, TARS1, TARS2, TCL1B, TECR, TERF1, TERF2, TF, TFCP2, TFRC, THOC2, TIA1, TIMM10, TIMM23, TIMM44, TIMM50, TKT, TM9SF2, TMED10,
TMED2, TMEM109, TMEM205, TMEM33, TMPO, TMX1, TNPO1, TNPO3, TNRC6C, TNS2, TOMM22, TOMM70, TOPBP1, TP53, TPI1, TPM1, TPP1, TRAP1, TRIM25, TRIM28, TRIM33, TRIP11, TRIP13, TTC1, TUBA1A,
TUBA1B, TUBA1C, TUBA3C, TUBAL3, TUBB, TUBB1, TUBB2A, TUBB3, TUBB4A, TUBB4B, TUBB6, TUBB8, TUFM, TXN, UBA1, UBA7, UBC, UBE2C, UBE2L3, UBE3C, UFL1, UGDH, UPF1, UPF2, UQCRC1,
UQCRC2, USP15, USP7, VAMP3, VAPA, VARS1, VAT1, VCL, VCP, VDAC1, VDAC2, VIM, VPS35, VPS45, WASHC5, WDR1, WDR41, WDR48, WDR77, XPO1, XPO4, XPO5, XPO7, XPOT, XRCC4,
XRCC5, XRCC6, YBX1, YBX3, YIPF1, YKT6, YWHAB, YWHAE, YWHAZ, ZMAT5, ZMPSTE24, ZNF768, ZNFX1, ZNG1F, ZWILCH

Set: TNPO2
transportin 2.  (NCBI Entrez Gene Database, 30000)
Link: http://www.ncbi.nlm.nih.gov/gene/30000
